Organism: Danio rerio
Source: Gene Ontology annotations
Aspect: biological process
Evidence codes: IGI genetic interaction

Genes annotated directly (2):
- epha4a (eph receptor A4a): acts upstream of or within, IGI with sod1, ZFIN:ZDB-MRPHLNO-121114-1 PMID:22922411
- epha4b (eph receptor A4b): acts upstream of or within, IGI with sod1, ZFIN:ZDB-MRPHLNO-121114-2 PMID:22922411; IGI with sod1, ZFIN:ZDB-MRPHLNO-121114-3 PMID:22922411

GO term: negative regulation of collateral sprouting of intact axon in response to injury
Any process that stops, prevents, or reduces the frequency, rate or extent of collateral sprouting of an intact axon as a result of injury to an axon.
Identifier: GO:0048685
Synonyms: down regulation of collateral sprouting of intact axon in response to injury; down-regulation of collateral sprouting of intact axon in response to injury; downregulation of collateral sprouting of intact axon in response to injury
Parent terms: is a negative regulation of collateral sprouting; is a negative regulation of axon regeneration; is a regulation of collateral sprouting of intact axon in response to injury
Regulates: negatively regulates collateral sprouting of intact axon in response to injury
